Set: DNA geometric change (GO:0032392)
Species: Caenorhabditis elegans
Database: WormEnrichr library Coexpression Predicted GO Biological Process 2018
Set type: genes predicted for the term from their co-expression with genes already linked to it

Genes (200):
parn-1, him-1, nfi-1, apc-1, npp-6, ulp-1, gon-4, hcp-4, dcr-1, bmk-1, gex-3, klp-18, tim-1, scc-3, mog-7, egg-4, ints-1, cec-10, zwl-1, htp-3, nos-1, nmy-2, smg-8, puf-8, cin-4,
wee-1.3, him-17, ubr-5, rtel-1, hira-1, hsr-9, eel-1, apr-1, pgap-1, rme-2, ZK973.1, K12D12.5, cye-1, mlst-8, pole-1, srgp-1, wago-4, dhc-1, acly-2, tat-3, sqv-5, chl-1, icp-1, vha-7, aspm-1,
R05D3.12, drh-3, apc-17, plk-2, glh-2, toe-1, npp-15, sin-3, ntl-2.2, cep-1, cku-70, tpp-2, prp-8, met-2, catp-6, ani-1, coh-4, rod-1, imb-3, npp-14, npp-3, ego-1, C17G10.1, spd-1, msh-6,
scc-1, lex-1, atm-1, sep-1, rsa-2, wrn-1, mus-101, ced-3, him-6, ocrl-1, vps-18, npp-9, dna-2, kca-1, immt-2, xpb-1, smgl-1, msh-5, cyp-31A2, F52C6.3, pms-2, rrf-3, ect-2, such-1, prde-1,
fan-1, npp-10, gcn-2, elli-1, polh-1, let-363, pash-1, top-3A, scc-2, parg-1, tra-2, ddb-1, xpc-1, cdk-11.1, ints-2, rde-1, athp-2, cyp-31A3, npp-21, znfx-1, rad-50, rnp-8, gro-1, F56D2.2, fcd-2,
spr-5, uba-2, psme-4, polq-1, coh-3, sart-3, cdt-2, aap-1, sdha-2, fbf-1, hcp-2, rcor-1, par-4, mtr-4, mut-7, orc-1, sinh-1, smc-4, eri-1, gly-14, nfx-1, pold-1, mrp-7, glp-1, nop-1,
lin-5, ubr-1, let-99, Y57A10A.31, exo-1, egl-45, mre-11, rpn-2, elpc-1, ufd-3, hpo-9, drp-1, sun-1, tbcd-1, vps-16, gla-3, cpb-3, rga-3, mel-28, czw-1, sel-5, tbc-2, smgl-2, isw-1, thoc-2,
atl-1, spd-2, ipla-3, prg-1, klp-19, nrde-1, spd-5, smg-3, dog-1, xpf-1, tbck-1, T16G12.6, hrde-1, clk-2, zyg-9, mut-14, natc-1, ani-2, hcp-1, F26F2.7, F25G6.9, msh-2, ima-2, trr-1, plk-1
